miR-488-3p (seed UGAAAGG)
Homo sapiens, TargetScanHuman 8.0

Members: hsa-miR-488-3p UUGAAAGGCUAUUUCUUGGUC

Method: default predictions from seed matches in 3' UTRs; a lower score predicts stronger repression

Cumulative weighted context++ score -0.4 or lower (19):
- ZNF23 (zinc finger protein 23)
- UBE2L3 (ubiquitin conjugating enzyme E2 L3)
- SMIM17 (small integral membrane protein 17)
- VAMP4 (vesicle associated membrane protein 4)
- EMC4 (ER membrane protein complex subunit 4)
- RPS6KA6 (ribosomal protein S6 kinase A6)
- DAZ3 (deleted in azoospermia 3)
- CCNG1 (cyclin G1)
- NRSN2 (neurensin 2)
- EIF3A (eukaryotic translation initiation factor 3 subunit A)
- RAB9B (RAB9B, member RAS oncogene family)
- RP11-318A15.7
- ERP44 (endoplasmic reticulum protein 44)
- LGI1 (leucine rich glioma inactivated 1)
- AEBP2 (AE binding protein 2)
- CDKL4 (cyclin dependent kinase like 4)
- ZNF791 (zinc finger protein 791)
- POMC (proopiomelanocortin)
- ADAM9 (ADAM metallopeptidase domain 9)

Score from -0.4 to -0.2 (78):
MAT2B, DCTD, LRRC41, LSM10, MLEC, KDELR3, WBP11, CTDSPL, DAZ2, AC068987.1, KCNJ6, NDUFA5, ARMCX3, ZNF667, DAZ4, RBBP5, EFNA5, LCOR, BTG1, ARFIP2, ZFP69B, SLC25A53, SDCBP2, IMPG2, CGNL1,
KLLN, PLD5, STX7, CREBZF, SLC16A2, RHOT1, SAMD5, SNX27, PSEN1, ZDHHC21, NOL4L, PCDHB16, SLC4A7, SLC17A7, CYRIB, MIP, USP14, PRIMA1, DAZ1, TNFSF11, ARPP19, CERS6, PRIM2, ZNF396, C1orf56,
DNAJB1, PLPP3, FAM120A, RPL7, GREM1, CENPO, SLCO1C1, ANKRD13C, NIPAL3, BRPF1, FAM222B, HAS2, RAP2B, TMEM167A, IMPACT, EIF3J, AP1AR, PAFAH1B1, ZNF281, STON1, DAZL, C1GALT1, INTS15, RYBP, KIAA0087,
STAM, CHRM2, ESRRG

Score weaker than -0.2, or not scored (342):
ABCA12, ABRA, AC012123.1, ACOX1, ACVR1C, ACVR2B, ADAM11, AFF4, AGFG2, AGO3, AKAP13, AKR1B1, ALG14, AMD1, AMOT, ANAPC16, ANKHD1, ANKRD12, ANKRD28, ANXA4, AP3B1, APBB2, APTX, ARHGAP19-SLIT1, ARHGAP24,
ARHGEF11, ARHGEF6, ARID3A, ARIH2, ARK2C, ARPC4-TTLL3, ATP2B1, B3GAT2, BKGD, BMP2, BMPR1A, BNC2, BRWD3, C7, CADM1, CALCR, CALM1, CAPRIN1, CAPZA1, CBL, CBX5, CCDC71, CCDC85C, CCDC88A, CDKN1B,
CDYL2, CELF3, CEP70, CHRDL1, CIB2, CLLU1, COIL, CPLANE1, CRACD, CREB1, CSMD1, CSNK2B, CYB561D1, CYBRD1, DAB2IP, DCAF7, DCX, DENND2C, DIPK1A, DNAJA2, DNAJC10, DOCK5, DRG1, DSEL, EBF1,
EBF2, EIF2S1, EIF2S2, EIF4E3, ELK3, EML6, EPHA5, ERLEC1, EXT1, FAM149B1, FAM216B, FANCB, FBXL4, FBXO9, FEM1C, FGD1, FGFR3, FITM2, FMC1-LUC7L2, FOXE1, FRMD4B, FSCN1, FTO, FUT9, FZD4,
GABPA, GABRB3, GAR1, GATA6, GRIN2D, GRPEL2, GTF2I, GUCY1A2, HAUS5, HCFC2, HECW1, HECW2, HEPACAM, HIF1A, HIF1AN, HIKESHI, HIPK2, HM13, HS6ST2, HSPD1, HYCC2, IER2, IGF1, IQSEC1, JDP2,
KCNK5, KCNN3, KDM5A, KIAA1217, KLHL15, KLHL3, KNG1, LHX6, LITAF, LOX, LRRC40, LUC7L2, MAP3K1, MAP3K7, MAPK1, MARCHF3, MAT2A, MAVS, MCUR1, METAP1, MFN1, MGAT2, MMP16, MNAT1, MON1B,
MSH6, MTCL3, MTF1, MTUS2, MYCBP2, MYLK3, MYO1A, MYORG, MYPN, NAA50, NADK, NAT10, NCBP1, NCBP3, NDNF, NEXMIF, NFIA, NFIB, NGDN, NIBAN1, NLGN3, NPEPPS, NPFFR1, NPR3, NSUN3,
NUP88, ORC2, OTUD4, PAIP2B, PARP8, PAX3, PCDH18, PCSK5, PDCD4, PDE3A, PEG10, PGRMC2, PHF8, PHKA2, PIK3R1, PKHD1, PKIA, PKNOX1, PLEKHA3, PLEKHH2, PLSCR1, PNPT1, POLR2F, PPM1A, PPM1L,
PPP1R12B, PRCP, PRDM10, PRDM6, PRMT7, PRPF40A, PRR14L, PRRC2B, PRUNE2, PTGR3, PTPRT, PXDN, QSOX1, RAB11FIP1, RAB30, RAB37, RAB3B, RAB3C, RAB4A, RABEP1, RALGAPA2, RAP1A, RAPGEF4, RASA1, RASSF5,
RBM7, RELCH, REPS2, RGS7BP, RIMKLA, RIPK1, RNF141, RNF19B, RNFT2, ROCK1, RP1-170O19.20, RPP25, RPS6KA3, RRP8, RSPRY1, RXRB, S1PR1, SACK1F, SARS1, SELENOI, SERBP1, SETX, SFTA3, SH2B3, SHB,
SHC4, SIN3A, SKP1, SLC16A10, SLC2A12, SLC35E2B, SLC39A2, SLC40A1, SLC44A1, SLC71A1, SLC7A1, SLC8A1, SLC9A7, SLITRK6, SMAD6, SMARCC1, SNAP25, SORL1, SP1, SP3, SP6, SPRED1, SPRY3, SPTSSA, SSBP2,
SSTR1, SSX1, SSX4B, SSX5, ST8SIA2, STAG2, STIMATE, STK25, STK4, STXBP5, SUGT1, SUPT3H, SUPT5H, SV2C, SYT14, SYT9, TANC2, TASOR, TBC1D12, TBC1D15, TENM1, TENT4B, TET3, TIFAB, TMEM105,
TMEM184C, TMEM248, TMEM260, TMEM33, TNFAIP8, TNFRSF13C, TNFRSF19, TNR, TOGARAM2, TP53INP2, TSC22D1, TSPAN3, TTLL3, UBASH3B, UNK, USP30, USP31, USP48, UST, UTP15, VAPB, VASH1, VPS13B, VPS29, VPS35,
VPS4B, VSIG10, WDR7, WIZ, ZBTB4, ZDHHC14, ZDHHC8, ZFAND5, ZFHX3, ZFYVE26, ZNF207, ZNF366, ZNF451, ZNF687, ZNHIT6, ZPR1, ZSWIM7
